Compound: hinokitiol
Species: Homo sapiens
Database: DSigDB
Evidence: ChEMBL activity

Targets (4):
- ALOX15B (arachidonate 15-lipoxygenase type B): Potency 12589.3 nM
- BAZ2B (bromodomain adjacent to zinc finger domain 2B): Potency 56234.1 nM
- EHMT2 (euchromatic histone lysine methyltransferase 2): Potency 11220.2 nM
- KDM4E (lysine demethylase 4E): Potency 7943.3 nM; Potency 25118.9 nM
